PMC2556095__F6
Homo sapiens, Harmonizome dataset PFOCR Pathway Figure Associations 2024

In the canonical TGFB signalling pathway, ligands signal through type I and II transmembrane protein kinase receptors (Pathway Figure Optical Character Recognition, )

Study: PMC2556095
Link: https://pfocr.wikipathways.org/figures/PMC2556095__F6.html
Set type: pathway
Association: protein-pathway associations extracted from figures in published literature
Measurement: association by literature curation

Genes (8):
- SMAD2 (SMAD family member 2)
- OVOL1 (ovo like transcriptional repressor 1)
- SMAD3 (SMAD family member 3)
- TF (transferrin)
- IRF6 (interferon regulatory factor 6)
- SMAD7 (SMAD family member 7)
- TGFB1 (transforming growth factor beta 1)
- SMAD4 (SMAD family member 4)
